X-linked nephrolithiasis type I
Mus musculus, Alliance of Genome Resources disease annotations

A renal tubular transport disease characterized by proximal renal tubular reabsorptive failure, hypercalciuria, nephrolithiasis, and renal insufficiency with absence of rickets that has material basis in hemizygous or homozygous mutation in the CLCN5 gene on chromosome Xp11.23.

Identifier: DOID:0111798
Synonyms: Nephrolithiasis 1; NEPHROLITHIASIS, X-LINKED RECESSIVE; Nephrolithiasis, X-Linked Recessive, Type 1; NPHL1; Urolithiasis, X-Linked Recessive, Type 1; X-linked nephrolithiasis with renal failure
Parent terms: is a X-linked recessive disease; is a calcium oxalate nephrolithiasis; is a kidney failure; is a renal tubular transport disease
Evidence codes: IEA electronic annotation

Associated genes (1):
- Clcn5 (chloride channel, voltage-sensitive 5): implicated via orthology, IEA based on CLCN5 (Hsa)
